Hydrophis schistosus: curated Gene Ontology annotations
Source: UniProt-GOA
Evidence codes: EXP inferred from experiment

extracellular region (cellular component, GO:0005576)
- P68415 (Short neurotoxin 1): located in, EXP PMID:4676045
- P62389 (Toxin 5): located in, EXP PMID:4676045
